Term: progressive osseous heteroplasia
Species: Homo sapiens
Database: DISEASES (Jensen lab), knowledge channel; confidence from 1 to 5
Description: A syndrome characterized by infantile onset of dermal ossification followed by progressive bone formation in skeletal muscle and deep fascia that has material basis in heterozygous loss of function mutation in the Gs-alpha isoform of the GNAS gene on chromosome 20q13.32.
Identifier: DOID:0111535
Synonyms: cutaneous ossification; ectopic ossification familial type; familial ectopic ossification; osteodermia; osteoma cutis; osteosis cutis
Parent terms: is a autosomal dominant disease; is a syndrome; is a Metabolic Bone Diseases; is a Heterotopic Ossification; is a Genetic Skin Diseases

Genes annotated directly (1):
- GNAS (GNAS complex locus): confidence 5, MedlinePlus
